Organism: Homo sapiens
Source: miEAA, GO Annotations indirect mature

microRNAs (249):
hsa-let-7b-5p, hsa-miR-1193, hsa-miR-122-5p, hsa-miR-1226-5p, hsa-miR-1227-3p, hsa-miR-1228-3p, hsa-miR-1234-3p, hsa-miR-1236-3p, hsa-miR-1245b-3p, hsa-miR-1247-3p, hsa-miR-125b-5p, hsa-miR-1262, hsa-miR-1277-5p, hsa-miR-128-3p, hsa-miR-1281, hsa-miR-1289, hsa-miR-1290, hsa-miR-1297, hsa-miR-1304-3p, hsa-miR-1306-5p, hsa-miR-1307-3p, hsa-miR-143-5p, hsa-miR-149-5p, hsa-miR-150-5p, hsa-miR-16-5p,
hsa-miR-181a-2-3p, hsa-miR-183-5p, hsa-miR-186-3p, hsa-miR-190a-3p, hsa-miR-1976, hsa-miR-216a-3p, hsa-miR-216b-5p, hsa-miR-218-5p, hsa-miR-2276-3p, hsa-miR-2392, hsa-miR-26a-1-3p, hsa-miR-26a-2-3p, hsa-miR-26a-5p, hsa-miR-26b-5p, hsa-miR-27a-3p, hsa-miR-27b-3p, hsa-miR-302a-3p, hsa-miR-302b-3p, hsa-miR-302c-3p, hsa-miR-302d-3p, hsa-miR-302e, hsa-miR-3064-5p, hsa-miR-3065-5p, hsa-miR-30a-5p, hsa-miR-3120-5p,
hsa-miR-3123, hsa-miR-3126-5p, hsa-miR-3127-3p, hsa-miR-3135b, hsa-miR-3154, hsa-miR-3155a, hsa-miR-3155b, hsa-miR-3160-3p, hsa-miR-3183, hsa-miR-3185, hsa-miR-3187-3p, hsa-miR-3198, hsa-miR-329-3p, hsa-miR-342-3p, hsa-miR-3612, hsa-miR-362-3p, hsa-miR-3622a-3p, hsa-miR-3622b-3p, hsa-miR-3652, hsa-miR-3663-5p, hsa-miR-3664-5p, hsa-miR-3681-3p, hsa-miR-3682-3p, hsa-miR-3691-3p, hsa-miR-372-3p,
hsa-miR-373-3p, hsa-miR-377-3p, hsa-miR-378a-3p, hsa-miR-378a-5p, hsa-miR-383-3p, hsa-miR-3915, hsa-miR-3925-5p, hsa-miR-3928-3p, hsa-miR-3941, hsa-miR-4252, hsa-miR-4264, hsa-miR-4279, hsa-miR-4284, hsa-miR-4294, hsa-miR-4309, hsa-miR-4327, hsa-miR-4423-5p, hsa-miR-4430, hsa-miR-4435, hsa-miR-4436b-3p, hsa-miR-4443, hsa-miR-4455, hsa-miR-4465, hsa-miR-4487, hsa-miR-4510,
hsa-miR-4522, hsa-miR-4524b-3p, hsa-miR-4632-5p, hsa-miR-4638-5p, hsa-miR-4642, hsa-miR-4643, hsa-miR-466, hsa-miR-4662a-5p, hsa-miR-4667-3p, hsa-miR-4668-3p, hsa-miR-4676-5p, hsa-miR-4695-3p, hsa-miR-4701-3p, hsa-miR-4701-5p, hsa-miR-4716-5p, hsa-miR-4722-3p, hsa-miR-4723-3p, hsa-miR-4731-5p, hsa-miR-4735-5p, hsa-miR-4768-5p, hsa-miR-4772-3p, hsa-miR-4775, hsa-miR-4781-3p, hsa-miR-4789-3p, hsa-miR-4789-5p,
hsa-miR-4793-3p, hsa-miR-4794, hsa-miR-483-5p, hsa-miR-484, hsa-miR-495-3p, hsa-miR-5007-5p, hsa-miR-5011-5p, hsa-miR-504-3p, hsa-miR-508-5p, hsa-miR-5089-5p, hsa-miR-512-3p, hsa-miR-515-5p, hsa-miR-516a-3p, hsa-miR-516b-3p, hsa-miR-5193, hsa-miR-519d-5p, hsa-miR-519e-5p, hsa-miR-520a-3p, hsa-miR-520b-3p, hsa-miR-520c-3p, hsa-miR-520d-3p, hsa-miR-520e-3p, hsa-miR-520g-3p, hsa-miR-520h, hsa-miR-526b-5p,
hsa-miR-548e-5p, hsa-miR-548s, hsa-miR-5571-5p, hsa-miR-558, hsa-miR-5586-3p, hsa-miR-5587-5p, hsa-miR-5589-5p, hsa-miR-5688, hsa-miR-5693, hsa-miR-5695, hsa-miR-5698, hsa-miR-575, hsa-miR-582-5p, hsa-miR-588, hsa-miR-590-3p, hsa-miR-603, hsa-miR-605-3p, hsa-miR-6083, hsa-miR-609, hsa-miR-6127, hsa-miR-6129, hsa-miR-6130, hsa-miR-6131, hsa-miR-6133, hsa-miR-619-5p,
hsa-miR-622, hsa-miR-629-3p, hsa-miR-640, hsa-miR-6499-3p, hsa-miR-650, hsa-miR-6501-5p, hsa-miR-6504-5p, hsa-miR-6506-5p, hsa-miR-6509-3p, hsa-miR-6510-3p, hsa-miR-6512-3p, hsa-miR-6513-3p, hsa-miR-6515-5p, hsa-miR-653-3p, hsa-miR-661, hsa-miR-664a-5p, hsa-miR-668-3p, hsa-miR-6720-5p, hsa-miR-6727-3p, hsa-miR-6728-3p, hsa-miR-6734-5p, hsa-miR-6735-5p, hsa-miR-6736-5p, hsa-miR-6741-3p, hsa-miR-6742-3p,
hsa-miR-6747-3p, hsa-miR-6756-3p, hsa-miR-6769b-3p, hsa-miR-6770-5p, hsa-miR-6772-5p, hsa-miR-6776-5p, hsa-miR-6778-3p, hsa-miR-6790-3p, hsa-miR-6800-3p, hsa-miR-6801-5p, hsa-miR-6809-3p, hsa-miR-6815-3p, hsa-miR-6821-3p, hsa-miR-6822-3p, hsa-miR-6832-5p, hsa-miR-6833-3p, hsa-miR-6834-5p, hsa-miR-6843-3p, hsa-miR-6845-3p, hsa-miR-6848-3p, hsa-miR-6849-3p, hsa-miR-6858-3p, hsa-miR-6873-3p, hsa-miR-6875-5p, hsa-miR-6879-5p,
hsa-miR-6888-3p, hsa-miR-6890-3p, hsa-miR-7-5p, hsa-miR-7107-5p, hsa-miR-7109-3p, hsa-miR-7151-5p, hsa-miR-7159-5p, hsa-miR-7162-5p, hsa-miR-744-3p, hsa-miR-759, hsa-miR-760, hsa-miR-766-3p, hsa-miR-7703, hsa-miR-7843-5p, hsa-miR-7850-5p, hsa-miR-7977, hsa-miR-8057, hsa-miR-8062, hsa-miR-8485, hsa-miR-873-3p, hsa-miR-877-3p, hsa-miR-889-3p, hsa-miR-892b, hsa-miR-936

microRNA set: TIM22 mitochondrial import inner membrane insertion complex (GO:0042721)
